Organism: Macaca mulatta
Source: Gene Ontology annotations
Aspect: molecular function
Evidence codes: IBA biological aspect of ancestor; IEA electronic annotation; ISS sequence or structural similarity

Genes annotated directly (6):
- O77608: enables, IEA; ISS
- RHAG (Rh associated glycoprotein): enables, IBA; IEA; ISS
- RHBG (Rh family B glycoprotein): enables, IBA; IEA; ISS
- RHCE (Rh blood group, CcEe antigens): enables, IBA; IEA
- RHCG (Rh family C glycoprotein): enables, IEA; IBA; ISS
- SLC12A2 (solute carrier family 12 member 2): enables, IEA

GO term: ammonium channel activity
Enables the energy-independent facilitated diffusion of ammonium through a transmembrane aqueous pore or channel.
Identifier: GO:0008519
Parent terms: is a channel activity
